TRIT1 (Homo sapiens): relations recorded in curated interaction databases

TRIT1 interacts with AKT1 (BioGRID) [PMID 34941261]; ANKS1A (IntAct/BioGRID) [PMID 25814554]; CLPP (BioGRID) [PMID 32628020]; COX8A (BioGRID) [PMID 34079125]; E2F1 (BIND) [PMID 12808131]; FAHD1 (BioGRID) [PMID 33961781]; FNDC3A (IntAct/BioGRID) [PMID 30021884]; HDDC2 (BioGRID) [PMID 35831314]; HGH1 (IntAct/BioGRID/HPRD) [PMID 16169070]; HNRNPCL2 (IntAct/BioGRID) [PMID 30021884]; NDUFS6 (BioGRID) [PMID 33961781]; OGT (BioGRID) [PMID 32994395]; PDHA1 (BioGRID) [PMID 34079125]; SHE (IntAct/BioGRID) [PMID 25814554]; SMYD3 (IntAct/BioGRID) [PMID 23455924]; SPRED1 (IntAct) [PMID 32814053]; SSB (BioGRID) [PMID 35271311].